insulin secretion pathway
Mus musculus, Rat Genome Database Pathway Ontology annotations

Insulin secretion by pancreatic beta-cells is an important aspect of glucose homeostasis. A major component of glucose-stimulated insulin secretion is represented by the route dependent on the ATP-sensitive potassium channels. However, other contributions are also likely to promote insulin secretion.

Identifier: PW:0000674
Parent terms: part of glucose homeostasis pathway
Child terms with annotated genes: altered insulin secretion pathway (2)
Evidence codes: ISO sequence orthology; TAS traceable author statement

Genes annotated directly (18):
- Abcc8 (ATP-binding cassette, sub-family C member 8): TAS PMID:18940941
- Cacna1a (calcium channel, voltage-dependent, P/Q type, alpha 1A subunit): TAS PMID:16868246
- Cacna1c (calcium channel, voltage-dependent, L type, alpha 1C subunit): TAS PMID:16868246
- Cacna1d (calcium channel, voltage-dependent, L type, alpha 1D subunit): TAS PMID:16868246
- Cdc42 (cell division cycle 42): TAS PMID:19295123
- Gck (glucokinase): TAS PMID:18774732
- Kcnb1 (potassium voltage gated channel, Shab-related subfamily, member 1): TAS PMID:12830383
- Kcnj11 (potassium inwardly rectifying channel, subfamily J, member 11): TAS PMID:18940941
- Rab27a (RAB27A, member RAS oncogene family): TAS PMID:19295123
- Rab3a (RAB3A, member RAS oncogene family): TAS PMID:19295123
- Slc2a2 (solute carrier family 2 (facilitated glucose transporter), member 2): TAS PMID:18774732
- Snap25 (synaptosomal-associated protein 25): ISO PMID:12830383
- Stx1a (syntaxin 1A (brain)): TAS PMID:19295123
- Stxbp1 (syntaxin binding protein 1): TAS PMID:19295123
- Syt7 (synaptotagmin VII): ISO PMID:17709608; ISO PMID:18713958
- Syt9 (synaptotagmin IX): ISO PMID:16165130; ISO PMID:18713958
- Unc13a (unc-13 homolog A): TAS PMID:19295123
- Vamp2 (vesicle-associated membrane protein 2): TAS PMID:19295123
